Neonatal epileptic encephalopathy due to glutaminase deficiency
Homo sapiens, Orphanet rare diseases and associated genes

A rare genetic neurometabolic disease characterized by early neonatal refractory seizures, hypotonia, and respiratory failure. Brain imaging reveals simplified gyral pattern of the frontal lobes, white matter abnormalities, gliosis and volume loss in various brain regions, and vasogenic edema. Serum glutamine levels are significantly elevated. Death occurs within weeks after birth.

Identifier: ORPHA:557064
Parent terms: is a Disorder of glutamine metabolism; is a Neurometabolic disease; is a Amino acid or protein metabolism disease with epilepsy

Associated genes (1):
- GLS (glutaminase): disease-causing germline mutation(s) (loss of function), PMID:30575854
